Organism: Mus musculus
Source: Rat Genome Database disease ontology annotations
Evidence codes: IAGP association of genotype and phenotype; ISO sequence orthology

Genes annotated directly (1):
- Cfap43 (cilia and flagella associated protein 43): IAGP from MouseDO; ISO from OMIM; ISO from ClinVar PMID:25741868

Disease: spermatogenic failure 19
A spermatogenic failure that is characterized by autosomal recessive inheritance of sperm flagellar morphological abnormalities that has material basis in mutation in the CFAP43 gene on chromosome 10q25.
Identifier: DOID:0070170
Synonyms: SPGF19
Parent terms: is a autosomal recessive disease; is a spermatogenic failure
